labial disc
Drosophila melanogaster, FlyBase phenotype annotations (phenotypic class, or the anatomical structure affected)

Imaginal disc that, in the adult, gives rise to the proboscis, including the prementum, prestomal cavity, labellum, labellar cap and pseudotrachea (Cohen, 1993).

Identifier: FBbt:00001764
Parent terms: is a imaginal disc; part of larval labial segment

Genes whose perturbation gives this phenotype (7):
- Dfd (Deformed): Dfd<hs.PK> (heat sensitive) PMID:8948580
- fkh (fork head): fkh<6> PMID:8948580
- l(2)gd1 (lethal (2) giant discs 1): l(2)gd1<1> PMID:4994924
- l(2)talc (lethal (2) tumorous antennal, labial, clypeo-labral imaginal discs): l(2)talc<k10622> PMID:8224829
- pb (proboscipedia): pb<5> (somatic clone) PMID:15680366; pb<5> PMID:7635058; pb<ΔPvu> PMID:7635058
- Scr (Sex combs reduced): Scr<4> PMID:8948580
- zip (zipper): zip<1> PMID:8948580
